Organism: Homo sapiens
Source: miEAA, NPInter mature

microRNAs (36):
- hsa-miR-106b-3p
- hsa-miR-615-3p
- hsa-miR-93-3p
- hsa-miR-302d-3p
- hsa-miR-372-3p
- hsa-miR-30c-1-3p
- hsa-miR-302c-3p
- hsa-miR-520d-3p
- hsa-miR-497-3p
- hsa-miR-30b-3p
- hsa-miR-519d-3p
- hsa-miR-20a-3p
- hsa-miR-520b-3p
- hsa-miR-520c-3p
- hsa-miR-186-3p
- hsa-miR-20b-3p
- hsa-miR-6838-5p
- hsa-miR-302b-3p
- hsa-miR-30a-3p
- hsa-miR-15a-3p
- hsa-miR-373-3p
- hsa-miR-17-3p
- hsa-miR-106a-3p
- hsa-miR-424-3p
- hsa-miR-302e
- hsa-miR-195-3p
- hsa-miR-16-1-3p
- hsa-miR-15b-3p
- hsa-miR-30d-3p
- hsa-miR-520f-3p
- hsa-miR-520a-3p
- hsa-miR-939-5p
- hsa-miR-526b-3p
- hsa-miR-302a-3p
- hsa-miR-520e-3p
- hsa-miR-30e-3p

microRNA set: PLXNA1
